shoulder joint
Mus musculus, Alliance of Genome Resources curated wild-type expression

Identifier: EMAPA:19105
Parent terms: is a forelimb joint; part of shoulder
Aspect: anatomical structure

Genes expressed here (1):
- Osmr (oncostatin M receptor): (TS27, RNA in situ) PMID:12049776
